Organism: Homo sapiens
Source: Human Phenotype Ontology gene annotations

Genes with this phenotype in their diseases (3):
- APP (amyloid beta precursor protein): Alzheimer disease type 1 (OMIM:104300)
- MPO (myeloperoxidase): Alzheimer disease type 1 (OMIM:104300)
- PLAU (plasminogen activator, urokinase): Alzheimer disease type 1 (OMIM:104300)

Phenotype: Decreased circulating GABA concentration
The concentration of gamma-aminobutyric acid in the blood circulation is below the lower limit of normal.
Identifier: HP:0410054
Synonyms: Decreased circulating gamma-aminobutyric acid concentration; Decreased gamma-aminobutyric acid concentration; Decreased gamma-aminobutyric acid level; Decreased gamma-aminobutyric acid level in blood; Decreased level of gamma-aminobutyric acid in serum; Reduced gamma-aminobutyric acid concentration
Parent terms: is a Abnormal circulating GABA concentration
